intraciliary transport particle B
Xenopus tropicalis, Gene Ontology annotations

The larger subcomplex of the intraciliary transport particle; characterized complexes have molecular weights around 550 kDa.

Identifier: GO:0030992
Synonyms: intraflagellar transport complex B; intraflagellar transport particle B
Parent terms: is a protein-containing complex; part of intraciliary transport particle
Aspect: cellular component
Evidence codes: IBA biological aspect of ancestor; IEA electronic annotation; ISS sequence or structural similarity

Genes annotated directly (4):
- ift20 (intraflagellar transport 20): part of, ISS
- ift22 (intraflagellar transport 22): part of, ISS; IEA
- ift56 (intraflagellar transport 56): part of, ISS; IBA
- ift88 (intraflagellar transport 88): part of, IEA

Genes annotated directly: part of, IEA; IBA (4):
ift25, ift74, ift80, ift81

Genes annotated directly: part of, IBA (8):
ift27, ift172, ift70a, ift46, ift52, ift57, itf54, ift38
